Organism: Homo sapiens
Source: miEAA, miRPathDB GO Biological process mature

microRNAs (2):
hsa-miR-125a-5p hsa-miR-125b-5p

microRNA set: positive regulation of skeletal muscle cell proliferation
